# 8-oxo-dGDP phosphatase activity

Organism: Saccharomyces cerevisiae S288C
Source: Gene Ontology annotations
Aspect: molecular function
Evidence codes: IBA biological aspect of ancestor; IDA direct assay; IEA electronic annotation

Catalysis of the reaction 8-oxo-dGDP + H2O = 8-oxo-dGMP + phosphate.

Genes annotated directly (1):
- YJR142W (uncharacterized protein): enables, IDA PMID:23834287; IBA; IEA

Identifier: GO:0044715
Parent terms: is a nucleoside diphosphate phosphatase activity
